Set: Mammographic microcalcification
Species: Homo sapiens
Database: Enrichr library PheWeb 2019
Set type: genes mapped to variants associated with a trait
Resource: http://pheweb.sph.umich.edu/

Genes (22):
- ARF6 (ARF GTPase 6)
- BRF1 (BRF1 general transcription factor IIIB subunit)
- CD83 (CD83 molecule)
- CFLAR (CASP8 and FADD like apoptosis regulator)
- DEFB132 (defensin beta 132)
- DOCK3 (dedicator of cytokinesis 3)
- ERBIN (erbb2 interacting protein)
- EYA4 (EYA transcriptional coactivator and phosphatase 4)
- GBF1 (golgi brefeldin A resistant guanine nucleotide exchange factor 1)
- HYCC2 (hyccin PI4KA lipid kinase complex subunit 2)
- IL34 (interleukin 34)
- KHDRBS3 (KH RNA binding domain containing, signal transduction associated 3)
- MAGI1 (membrane associated guanylate kinase, WW and PDZ domain containing 1)
- MAPKAPK3 (MAPK activated protein kinase 3)
- NDUFB3 (NADH:ubiquinone oxidoreductase subunit B3)
- NXPH2 (neurexophilin 2)
- ORC2 (origin recognition complex subunit 2)
- PAPOLG (poly(A) polymerase gamma)
- SLITRK5 (SLIT and NTRK like family member 5)
- TMEM63C (transmembrane protein 63C)
- VPS53 (VPS53 subunit of GARP complex)
- WWOX (WW domain containing oxidoreductase)
